# negative regulation of Wnt signaling pathway (GO:0030178)

Organism: Drosophila melanogaster
Source: FlyEnrichr library GO Biological Process GeneRIF Predicted zscore
Set type: genes predicted for the term from their co-expression with genes already linked to it

Genes (41):
- ago (archipelago)
- Btk (Bruton tyrosine kinase)
- Cbp80 (cap binding protein 80)
- Cdc6 (Cell division cycle 6)
- Cep135 (Centrosomal protein 135kDa)
- chm (chameau)
- Chro (Chromator)
- Cp190 (Centrosomal protein 190kD)
- CtBP (C-terminal Binding Protein)
- da (daughterless)
- Dcp-1 (Death caspase-1)
- Delta (delta)
- Doc2 (Dorsocross2)
- ed (echinoid)
- fz (frizzled)
- gro (groucho)
- Hel25E (Helicase at 25E)
- Ino80 (INO80 complex subunit)
- Inx2 (Innexin 2)
- Inx3 (Innexin 3)
- jing (jing)
- mbt (mushroom bodies tiny)
- MED24 (Mediator complex subunit 24)
- mnb (minibrain)
- N (Notch)
- Nek2 (Nek2)
- pea (peanuts)
- pzg (putzig)
- S (Star)
- Sfmbt (Scm-related gene containing four mbt domains)
- shg (shotgun)
- smo (smoothened)
- Spt6 (Spt6)
- Su(H) (Suppressor of Hairless)
- Su(var)3-9 (Suppressor of variegation 3-9)
- tgo (tango)
- Top2 (Topoisomerase 2)
- trn (tartan)
- Utx (Utx histone demethylase)
- wls (wntless)
- zld (zelda)
